Organism: Mus musculus
Source: miEAA, GO Annotations indirect mature

microRNAs (1):
mmu-miR-136-5p

microRNA set: somatic muscle development (GO:0007525)
